# positive regulation of heterotypic cell-cell adhesion (GO:0034116)

Organism: Rattus norvegicus
Source: miEAA, GO Annotations indirect mature

microRNAs (2):
- rno-miR-203a-3p
- rno-miR-30b-5p
